noscapine
Homo sapiens, DSigDB

Evidence: PubChem bioassay activity

Targets (5):
- CYP2C19 (cytochrome P450 family 2 subfamily C member 19): Potency 0.1585 uM
- CYP2C9 (cytochrome P450 family 2 subfamily C member 9): Potency 0.1259 uM
- CYP3A4 (cytochrome P450 family 3 subfamily A member 4): Potency 1.9953 uM
- PTGER2 (prostaglandin E receptor 2)
- SENP8 (SUMO peptidase family member, NEDD8 specific)
